Organism: Homo sapiens
Source: ChEA3 tissue library, adipose
Content: genes co-expressed with the factor in samples of this tissue

Co-expressed genes (300):
SRSF11, ZNF224, CCDC191, ZNF182, ANAPC4, RBM26, N4BP2L1, THOC1, TIA1, ZMYM6, ARGLU1, TARBP1, ZMAT1, NEK3, LUC7L2, TENT2, RRN3P1, PRPF3, DMTF1, USPL1, IRAG2, LUC7L3, WSB1, ANKRD29, ZNF266,
SF3B1, RIMKLB, AGO4, CD46, ZBTB14, PABIR2, PNISR, ANKRD10, FYRD1, ZDHHC17, DDX17, NR2C1, CRYGS, PCMTD2, RP11-488L18.4, MSL3, PAXBP1, ZNF33A, ZNF25, CCNT2, ZNF83, ZRANB2, ATG14, KLHDC1, RBM5,
ZNF326, NKTR, MTF2, PPWD1, RNF146, MFSD8, FNBP4, FRA10AC1, AC069282.6, CRBN, RNPC3, OGA, CCDC39, REV1, FBXO3, ZNF662, AMY2B, C6orf141, HNRNPDL, CARD8, YTHDC2, PEX1, ENPP4, POLI, UACA,
DSC2, SENP7, CCDC82, MTUS1, NAA16, MYSM1, ERCC5, EFCAB14, KHDC4, ADGRL4, SH3BGRL2, CALCOCO2, DPY19L2, GOLGA8A, ANGEL2, ADAT2, ADGRF5, GOLGA8N, U2SURP, GATAD1, GIMAP5, CSDE1, SRSF5, GOLGA8J, RBM17,
CEP57, LDB2, GOLGA6L5P, RP13-104F24.1, RSRC2, HNRNPH1, PRPF38B, GAB3, NUP107, SLC25A27, ABCA11P, SKAP2, OFD1, ZNF449, USP4, CCDC14, LIMA1, KRABD4, TRMT13, CREBZF, NOSTRIN, ABCA5, PPP4R1L, PLEKHF2, CFAP44,
CLK1, EOGT, TTC14, CYYR1, DGKE, MSS51, SFPQ, AHSA2P, RGPD6, IQCB1, ZNF84, MYCT1, TMEM168, ZNF10, TRA2A, PTBP2, DENND6A, NLRP1, PHF10, TENM1, CPSF6, DPY19L2P1, SPARCL1, IKBKB, SREK1,
ERMARD, LRCH1, MYO5C, PRP4K, FCHO2, TTC32, FLI1, ZNF204P, STX16, PLEKHH2, RMP64, NHLRC3, CDRT4, A2M, SEPSECS, CEP120, CEP95, KLHL3, IMPG1, PECAM1, DYNC1LI2, VAMP4, RP11-693N9.2, GIMAP8, GIMAP2,
FAM107B, BNIP2, TCERG1, GABPA, LRRC39, RP11-278C7.1, PCMTD1, MBTD1, CPNE8, RBM39, ZNF441, HMGB1, KAT2B, ZNF251, TBC1D15, CNTNAP3B, FANCL, RBM25, LPAR6, CEP44, SUN1, CEBPG, SENP6, NAB1, FAM13C,
DDX42, SELENOP, PDE6C, AFDN, RCOR3, TRIM52, OGT, PHF11, AGTPBP1, IRAK4, AIF1L, GOLGA8B, ARHGAP19, FBXL3, KLHL14, MFSD6, LBR, GPR160, CD2AP, NR1D2, GPCPD1, RPGR, KLF8, GIMAP7, MGAT4A,
SLC25A36, FAR1, CCDC68, CALM1, HHEX, LRRC70, RBM6, FOXJ3, ZDHHC6, EZH1, IKZF5, PNN, SYCP2, YTHDC1, ZDHHC21, ZNF24, GNRH1, ZMYND11, ZNF600, WWP1, ZNF736, ABLIM1, RCBTB2, RGL4, LRRC8C,
GPRASP1, ZC3H11A, TUBE1, GMFG, RBBP6, H2AZ2, METTL4, UPF3B, MSANTD2, GIMAP4, APOL3, LPCAT2, CWC25, CENATAC, RASA2, TACC1, NPHP3, MARK1, AP1S2, GSAP, RWDD3, GIMAP6, ORMDL1, TM4SF18, METTL14,
PTPN12, ZNF211, FGL2, USP48, GPBP1, SEC62, DDHD2, TGFBR2, HSD17B11, NOVA1, RP11-517P14.7, EIF4E3, ITGA1, SETD4, STX7, HNMT, ZNF789, LY75, TEK, AFTPH, FHIP2A, KBTBD2, PPM1A, TMEM150C, UBXN4

Transcription factor: ZNF700 (zinc finger protein 700)
